Organism: Homo sapiens
Source: LncTarD

Positively regulated targets (2):
- HIF1A (hypoxia inducible factor 1 subunit alpha): Pancreatic ductal adenocarcinoma, cell invasion(-); PMID 25314054
- OS9 (OS9 endoplasmic reticulum lectin): Pancreatic ductal adenocarcinoma, transcriptional regulation, cell invasion(-); PMID 25314054

Regulator (lncRNA or gene): RPL13AP23 (ribosomal protein L13a pseudogene 23)
